Organism: Xenopus laevis
Source: Alliance of Genome Resources disease annotations
Evidence codes: IEA electronic annotation

Associated genes (2):
- pgm1.L (phosphoglucomutase 1 L homeolog): implicated via orthology, IEA based on PGM1 (Hsa)
- pgm1.S (phosphoglucomutase 1 S homeolog): implicated via orthology, IEA based on PGM1 (Hsa)

Disease: congenital disorder of glycosylation It
A congenital disorder of glycosylation I that is characterized by a wide range of clinical manifestations, most commonly presenting with bifid uvula with or without cleft palate at birth, associated with growth delay, hepatopathy with elevated aminotransferase serum levels, myopathy (including exercise-related fatigue, exercise intolerance, muscle weakness), intermittent hypoglycemia, and dilated cardiomyopathy and/or cardiac arrest, due to decreased phosphoglucomutase 1 enzyme activity and has material basis in homozygous or compound heterozygous mutation in the PGM1 gene on chromosome 1p31.
Identifier: DOID:0080570
Synonyms: CDG1T; CDG It; CDGIt; congenital disorder of glycosylation 1t; congenital disorder of glycosylation type 1T; congenital disorder of glycosylation, type IT
Parent terms: is a congenital disorder of glycosylation type I; is a autosomal recessive disease; is a glycogen storage disease
